Organism: Homo sapiens
Source: Probes & Drugs

Targets (27):
- HTT (huntingtin): biochemical pActivity 5.9
- CASP1 (caspase 1): biochemical pActivity 4.8
- MAPT (microtubule associated protein tau): biochemical pActivity 4.9
- TP53 (tumor protein p53): biochemical pActivity 4.9
- RECQL (RecQ like helicase): biochemical pActivity 4.8
- FBXO3 (F-box protein 3): biochemical pActivity 5.35
- MCL1 (MCL1 apoptosis regulator, BCL2 family member): biochemical pActivity 5.33
- ALOX15 (arachidonate 15-lipoxygenase): biochemical pActivity 5.1
- NPSR1 (neuropeptide S receptor 1): biochemical pActivity 4.9
- KMT2A (lysine methyltransferase 2A): biochemical pActivity 5.0
- APEX1 (apurinic/apyrimidinic endodeoxyribonuclease 1): biochemical pActivity 4.8
- TDP1 (tyrosyl-DNA phosphodiesterase 1): biochemical pActivity 5.0
- THRB (thyroid hormone receptor beta): biochemical pActivity 4.65
- TGR: biochemical pActivity 5.5
- BLM (BLM RecQ like helicase): biochemical pActivity 4.85
- L3MBTL1 (L3MBTL histone methyl-lysine binding protein 1): biochemical pActivity 4.55
- IMPA1 (inositol monophosphatase 1): biochemical pActivity 6.1
- FFP: biochemical pActivity 5.0
- PKM (pyruvate kinase M1/2): biochemical pActivity 4.6
- HSD17B10 (hydroxysteroid 17-beta dehydrogenase 10): biochemical pActivity 5.0
- ALDH1A1 (aldehyde dehydrogenase 1 family member A1): biochemical pActivity 6.5
- MAPK1 (mitogen-activated protein kinase 1): biochemical pActivity 4.7
- MEN1 (menin 1): biochemical pActivity 5.0
- CASP7 (caspase 7): biochemical pActivity 4.9
- POLB (DNA polymerase beta): biochemical pActivity 4.45
- HPGD (15-hydroxyprostaglandin dehydrogenase): biochemical pActivity 5.1
- KDM4E (lysine demethylase 4E): biochemical pActivity 4.9

Compound: PD226051
